Organism: Drosophila melanogaster
Source: Gene Ontology annotations
Aspect: molecular function
Evidence codes: EXP inferred from experiment; IBA biological aspect of ancestor; IDA direct assay; IPI physical interaction; ISS sequence or structural similarity; TAS traceable author statement

Genes annotated directly (19):
- CG12084 (uncharacterized protein): enables, IDA (has input Cul2; has input ref(2)P) PMID:41115069
- CG18745 (uncharacterized protein): enables, ISS
- CG7275 (uncharacterized protein): enables, ISS
- dbo (diablo): enables, IDA (has input dbo; part of proteasome-mediated ubiquitin-dependent protein catabolic process) PMID:26263855; IBA
- DCAF12 (DDB1 and CUL4 associated factor 12): enables, IDA PMID:30670470
- Dora (Dorado): enables, ISS
- Fbxo42 (F-box protein 42): enables, IPI with SkpA, wrd PMID:33382409; IBA
- fsd (fates-shifted): enables, IPI with bcd (has input bcd; has input SkpA; part of SCF-dependent proteasomal ubiquitin-dependent protein catabolic process) PMID:21170036
- gcl (germ cell-less): enables, IDA (has input tor) PMID:28743001
- jet (jetlag): enables, EXP PMID:24658274
- Keap1 (Keap1): enables, IDA (has input Keap1; part of proteasome-mediated ubiquitin-dependent protein catabolic process) PMID:26263855; IBA
- KLHL18 (Kelch like family member 18): enables, IDA (has input KLHL18; part of proteasome-mediated ubiquitin-dependent protein catabolic process) PMID:26263855; IBA
- Lztr1 (Leucine zipper like transcription regulator 1): enables, ISS; IBA
- m-cup (mann-cup): enables, ISS; IBA
- mi (minus): enables, IPI with CycE, Cul1, SkpA, ago PMID:19723762
- ntc (nutcracker): enables, TAS (part of protein ubiquitination; part of positive regulation of mitophagy) PMID:37535686
- phyl (phyllopod): enables, IPI with sina, ttk PMID:12215542; IDA PMID:17962185
- rdx (roadkill): enables, IDA (has input rdx; part of proteasome-mediated ubiquitin-dependent protein catabolic process) PMID:26263855
- slmb (supernumerary limbs): enables, IPI with ci, Cul1 (has input ci; has input Cul1; part of negative regulation of smoothened signaling pathway) PMID:17925225; IDA (has input Akt; part of negative regulation of insulin receptor signaling pathway; part of neuron remodeling) PMID:24068890; EXP PMID:24658274; IDA (part of negative regulation of smoothened signaling pathway; has input ci) PMID:32467643; 1 more

Genes annotated directly: enables, IBA (26):
CG13088, Pat1, CG17754, CG10516, Rab40, CG7148, CG15412, Vhl, Fem-1, CG9426, CG15097, CG6966, CG33969, FBXO11, abo, gus, CG1812, Fsn, CG5961, Skp2, CG30291, kel, SP555, ohgt, CG14316,
klhl10

GO term: ubiquitin-like ligase-substrate adaptor activity
The binding activity of a molecule that brings together a ubiquitin-like ligase (including ubiquitin ligase and UFM1 ligase) and its substrate. Usually mediated by F-box BTB/POZ domain proteins.
Identifier: GO:1990756
Synonyms: protein binding, bridging involved in substrate recognition for ubiquitination; ubiquitin ligase substrate adaptor
Parent terms: is a enzyme-substrate adaptor activity
